Organism: Rattus norvegicus
Source: Gene Ontology annotations
Aspect: biological process
Evidence codes: IBA biological aspect of ancestor; IEA electronic annotation; IMP mutant phenotype; ISO sequence orthology; ISS sequence or structural similarity; TAS traceable author statement

Genes annotated directly (7):
- Ffar2 (free fatty acid receptor 2): involved in, ISS; IEA; ISO
- Cidec (cell death-inducing DFFA-like effector c): involved in, ISS; IBA; IEA; ISO
- Plin5 (perilipin 5): involved in, IBA; IEA; ISO
- Plin2 (perilipin 2): acts upstream of or within, ISO | involved in, TAS PMID:12114189; ISO
- Gla (galactosidase, alpha): involved in, IMP PMID:34541380
- Apoc4 (apolipoprotein C4): acts upstream of, ISO | involved in, IBA
- Bscl2: acts upstream of or within, ISO | involved in, IEA; ISS; IBA; ISO

Genes annotated directly: involved in, IEA; ISO (4):
Lrat, Angptl3, Dgat2, Cidea

Genes annotated directly: involved in, IEA (4):
Fitm1 Fitm2 Ldah Lipj

Genes annotated directly: acts upstream of or within, ISO (12):
- Gm2a (ganglioside GM2 activator)
- B4galnt1 (beta-1,4-N-acetyl-galactosaminyl transferase 1)
- Apoa1 (apolipoprotein A1)
- Gba1 (glucosylceramidase beta 1)
- Hexb (hexosaminidase subunit beta)
- Dysf (dysferlin)
- Cav1 (caveolin 1)
- Hexa (hexosaminidase subunit alpha)
- Acvr1c (activin A receptor type 1C)
- Lipa (lipase A, lysosomal acid type)
- Stat5a (signal transducer and activator of transcription 5A)
- Stat5b (signal transducer and activator of transcription 5B)

Genes annotated directly: involved in, ISO (7):
Nrip1 Dgat1 Cry1 Cry2 Pnpla2 Rbp1 Plin3

Genes annotated directly: involved in, IBA; ISO (4):
Cd36, Cd36l1, Cideb, LOC134486712

Further genes annotated to more specific terms (23):
Apoe Aup1 Cds1 Cds2 Dab2ip Fabp1 Fabp2 Fabp4 Ldaf1 Mospd2 Negr1 Npc1 Npc2 Pisd Pla2g4c Rab40c Rnf213 Smim22 Soat1 Soat2 Sqle Stard4 Zfyve1

GO term: lipid storage
The accumulation and maintenance in cells or tissues of lipids, compounds soluble in organic solvents but insoluble or sparingly soluble in aqueous solvents. Lipid reserves can be accumulated during early developmental stages for mobilization and utilization at later stages of development.
Identifier: GO:0019915
Synonyms: lipid retention; retention of lipids; sequestration of lipids; storage of lipids
Parent terms: is a nutrient storage
Child terms with annotated genes: lipid transport involved in lipid storage (2); cholesterol storage (6); triglyceride storage (1); lipid droplet formation (21)
